Organism: Homo sapiens
Source: Gene Ontology annotations
Aspect: molecular function
Evidence codes: IBA biological aspect of ancestor; IEA electronic annotation; ISS sequence or structural similarity

Genes annotated directly (2):
- P2RY1: enables, IBA; IEA; ISS PMID:11390975
- P2RY2: enables, IBA; ISS PMID:11390975

GO term: A1 adenosine receptor binding
Binding to an A1 adenosine receptor.
Identifier: GO:0031686
Parent terms: is a adenosine receptor binding
